D-MONAPTERIN
Homo sapiens, DSigDB

Evidence: text mining of abstracts

Genes named with it (29):
- ACKR5 (atypical chemokine receptor 5): PMID 22551810, 23170048, 20299968, 21844301, 20890983
- ALB (albumin): PMID 23790260, 24385231, 20299968, 20740364, 20740364, 23460748
- CD4 (CD4 molecule): PMID 19925861, 22970212, 23936155, 22978092, 24817145, 24381590
- CSF2 (colony stimulating factor 2): PMID 24817145, 23465040, 22180363, 23525479, 23525479, 21404614
- CXCL10 (C-X-C motif chemokine ligand 10): PMID 23365694, 22313961, 23469311, 22708967, 21844301, 22815865
- GCH1 (GTP cyclohydrolase 1): PMID 21297064, 23776255, 21509936, 20460775, 21962655, 24704455
- GLI2 (GLI family zinc finger 2): PMID 21485874, 24185011, 23564066, 20646782, 20691158, 20408759
- GPX1 (glutathione peroxidase 1): PMID 21198421, 23560513, 22271002, 23707456, 23707456
- HBB (hemoglobin subunit beta): PMID 22053667, 22526367, 22993364, 21416196, 22997970, 20567943
- ICAM1 (intercellular adhesion molecule 1): PMID 23469311, 22815865, 22526379, 22526379, 23369533, 24244297
- IDO1 (indoleamine 2,3-dioxygenase 1): PMID 20207585, 24361406, 20822828, 21084050, 23601165, 19765856
- IFNA1 (interferon alpha 1): PMID 21680782, 23845043, 22191463, 22492130, 22280056, 21501517
- IFNG (interferon gamma): PMID 20207585, 20727206, 19500901, 20201378, 24837262, 21787682
- IL10 (interleukin 10): PMID 19925477, 23382108, 22386451, 23792419, 20445439, 21864498
- IL18 (interleukin 18): PMID 23382108, 22383962, 22682876, 22520542, 20472718, 20439123
- IL1R1 (interleukin 1 receptor type 1): PMID 21864915, 20445439, 22520542, 21843747, 21843747
- IL2 (interleukin 2): PMID 20822828, 22674147, 21401729, 24220912, 20599581
- IL4 (interleukin 4): PMID 23792419, 22674147, 22140535, 21401729, 22788368, 24220912
- IL6 (interleukin 6): PMID 21586579, 21586579, 20686139, 24594915, 20968139, 23095208
- INS (insulin): PMID 20122815, 22280056, 21175981, 23730631, 22469909, 21274279
- LDHA (lactate dehydrogenase A): PMID 23776255, 24117160, 22929411, 20472718, 23568855, 23568855
- MMP9 (matrix metallopeptidase 9): PMID 22476993, 23469311, 22815865, 23369533, 22520542, 24244297
- MPO (myeloperoxidase): PMID 20881417, 23539878, 24697114, 23062187, 22417628, 22805038
- MTG1 (mitochondrial ribosome associated GTPase 1): PMID 20478905, 24745605, 21429827, 24660059, 21416196, 24018121
- MTR (5-methyltetrahydrofolate-homocysteine methyltransferase): PMID 21680782, 22492130, 21690216, 23465040, 21999176, 20639271
- OPTN (optineurin): PMID 24594915, 23103705, 22579113, 24631985, 22386451, 22929411
- PITX1 (paired like homeodomain 1): PMID 20835508, 22507327, 22969169, 23192910, 21556779, 23607387
- TNF (tumor necrosis factor): PMID 22978092, 22978092, 21627609, 21627609, 21591350, 22442357
- VCAM1 (vascular cell adhesion molecule 1): PMID 21469572, 23469311, 21175981, 20486911, 20486911, 22815865
